# receptor internalization

Organism: Homo sapiens
Source: miEAA, miRPathDB GO Biological process mature

microRNAs (6):
- hsa-miR-124-3p
- hsa-miR-126-3p
- hsa-miR-199a-5p
- hsa-miR-203a-3p
- hsa-miR-6875-5p
- hsa-miR-9-5p
